Organism: Mus musculus
Source: miEAA, miRWalk GO mature

microRNAs (1):
mmu-miR-26a-5p

microRNA set: GO0003997 acyl coa oxidase activity
